GO term: oxygen metabolic process
Species: Danio rerio
Database: Gene Ontology annotations
Description: The chemical reactions and pathways involving diatomic oxygen (O2).
Identifier: GO:0072592
Synonyms: diatomic oxygen metabolic process; oxygen metabolism
Parent terms: is a metabolic process
Aspect: biological process
Evidence codes: IMP mutant phenotype

Genes annotated directly (1):
- cln5 (CLN5 lysosomal BMP synthase): acts upstream of or within, IMP PMID:35681535
